MDAMB175VII
Homo sapiens, Harmonizome dataset CCLE Cell Line Gene Expression Profiles

Set type: cell line
Association: gene-cell line associations by differential expression of gene across cell lines
Measurement: gene expression by microarray

High expression (437):
CMYA5, UPK3A, SELE, PKD1L1, TINCR, CPAMD8, SCCPDH, ADCY5, SMIM5, TTC9, PRRT3, FER1L4, MB, FAM110C, SGSM3, TSPAN12, NT5C2, ADIRF, RAB25, CLDN4, HIGD1A, CRACR2B, BPIFB1, DTX2P1-UPK3BP1-PMS2P11, SCUBE2,
SLC7A13, NRAD1, UPK3B, PNPLA2, MPHOSPH6, NXNL2, TUBBP5, CTSD, SCYL3, TLE6, IGSF5, TMEM139, CDC42BPA, SSH3, KRT86, SECISBP2L, PLEKHS1, BPIFA2, CLEC3A, CACNA1C, CYSRT1, PLA2G2F, RND1, ACBD3, CLMN,
OCEL1, MUC5B, COG2, LY6E, CXCL17, WWP1, PSCA, SLC52A3, FXYD3, TFF3, CIB3, CST2, PIP, ARRB1, NANS, ANXA9, LRTOMT, CHMP4B, TMEM63A, CAPN8, RAB15, TLCD2, MMRN2, ENPP5, GABRA3,
SCNN1A, CEACAM7, ABCC13, SPIRE2, BPIFA4P, KCTD21, PEX19, NR1H3, TSKU, IYD, RUNDC1, ENTPD5, ZFYVE21, UEVLD, PEX11A, ZBTB42, SLC35C1, SPRR3, PKIA, PHOSPHO2, SLC45A3, TLE2, COMT, MROH6, SLC66A3,
IFITM10, LOC100507516, FAM234B, MROH2A, ACOX1, FBP1, WASL, ASCC2, ERP27, PLIN1, EPN3, LOC728730, VSIG10L, SPTSSB, NECTIN4, ATOSA, RHBG, ABCC3, MUCL1, MIR29C, CRAT, MID2, CACUL1, PRG4, CDH26,
KIAA1210, TRAK1, SEC16A, NDUFC2, ZNF630, ATP12A, BCAS1, RAB12, PLEKHA6, SNCG, SOX13, HEATR4, BHLHE41, KLHDC2, FHIP2B, PACSIN3, CRISP3, ABCC11, LOC285889, REN, MYRFL, CYP4F8, AGAP11, PXMP4, ELF3,
SERHL2, ZG16B, HILPDA, TMEM205, DOK7, NR2F6, TOM1L1, HSD17B1, VGLL1, C1orf220, DOCK8-AS1, TC2N, ENTPD3, SHISA3, SCGB2A2, SYT8, CACNB3, GDPD2, MAGEB18, MAGIX, CASTOR1, LGALS8, LOC401052, ACOX2, NME6,
MUC1, EEIG1, ARL1, EDARADD, NVL, LINGO1, GOLT1A, CYP4F12, RUSC1, WSCD2, FAM110A, KRABD1, LRRC8E, TMC4, FAM174B, EGF, TFF1, THEM6, CAPS, PTPN3, H2AJ, EMP2, CCDC160, GRHL1, SPAM1,
IGHE, FABP4, SLC37A1, KIF13B, KLHL20, SLC39A2, CATSPERB, PLXNB1, ST3GAL1, TCL1B, NAT1, DHRS2, SLC13A2, ODAD3, RMDN3, HYAL4, UPK1A, RHBDF1, XBP1, CA12, TMEM87A, BBOF1, GOLM1, SCGB1D2, SFI1,
FCRLB, GJA5, PIERCE1, PRKCD, HS6ST3, SHANK2, PPP1R3D, EBF4, ZDHHC3, GPX2, TMEM86A, LRBA, MMEL1, METTL18, LINC02716, ABHD17C, MIA3, FAM161B, GPR160, HMGCS2, PLA2G4F, GRHL3, RASEF, ANO8, DUSP4,
TBC1D20, PCAT6, PGCKA1, ZNF554, ARRDC1, GDE1, NQO1, TDRP, CRCT1, SFTPA2, OXGR1, RCAN1, SH3GLB2, SLC2A10, EMC3, CAMK2N1, DSCAM-AS1, SPMIP5, RAB20, PRKN, ZMYND10, CYP4Z2P, TMEM134, CST4, SPRR1A,
TTC39B, SP6, ACER1, LRP5, WNT4, SLC4A8, GGPS1, RNF141, FMO9P, WDR26, SLC12A5, GLDN, TLR5, HYKK, MS4A7, LOC100506175, PCTP, TMEM184A, CDS1, CEACAM1, TMBIM4, TFAP2B, REEP5, NAXD, DUSP16,
CD46, OPTC, SIPA1L2, WWOX, MSMB, RARRES1, CBR3-AS1, BCL3, CST3, CCDC83, ALDH3B2, SMIM14, KIAA0232, KDM5B, VAMP8, CERS2, S100A9, HOPX, GDPD3, TRIM3, LOC339352, LRRC10B, CADPS2, MUC3A, CASK,
STAP2, IVL, TJP3, KCNJ3, TFF2, BID, HSD17B2, SALL2, TNNI3, MUC2, USP35, CIB2, CAB39L, PIK3C2B, ZNF552, GNE, ADCY6, RALGAPB, RGL2, KIAA0513, ELF5, KLHDC7A, HCAR1, LRRC31, INPP5A,
ACAA1, ADSS2, MYLIP, MAP3K8, ZNF19, NCCRP1, ACTL10, PPFIBP2, GABBR2, AKAP9, PFKFB1, EML2, KRT81, CST5, FLJ23867, TCFL5, S100P, FAS-AS1, CPT1A, SLC49A4, DTX4, FBXO3, REG3G, PPARG, GDPD5,
ZNF398, CAPN9, CCDC125, RALGAPA2, GLUD2, TRPS1, ARHGAP27, AP1G2, TMEM165, LOC284837, CEACAM5, CXCR1, PRXL2A, FAM182B, MARCHF5, GATA3, SPTLC2, VIPR1, ST6GALNAC2, TMEM79, RBPMS, SDR16C5, ZFYVE19, RHOBTB2, PLA2G10,
TBC1D9, PHLDA3, MLPH, MREG, MAPK15, TPTE2P6, S100A5, GPRC5D, ODR4, PTK6, NOTCH3, ZBTB7A, TBX6, ARFGEF3, CACNA1D, IQGAP1, PCDH20, DOP1B, FGD3, SLX4IP, ACSL3, CCNJL, CORO2A, RPGRIP1, ARHGEF11,
CFAP206, FANK1, NPDC1, SLC12A1, ITGB6, UTF1, YPEL3, CAMP, TNRC18, AAMDC, SYNGR1, CECR2

Low expression (375):
MEN1, RPL28, CLDND1, WDR75, SF3A3, CEP164, CUX2, SERPINB10, SLC5A9, FAU, UTP11, TMEM39B, WDR3, ZZZ3, SNIP1, SF1, POLR2G, UGT1A8, DR1, SEH1L, FNDC9, ZPR1, SSRP1, CPNE5, MRPS5,
TRMT112, PHYHIP, ZNF644, LOC100506827, CHORDC1, AGO3, MED17, ODC1, LYAR, CERK, CTBP1, SUCNR1, RTN3, CTDNEP1, DPH5, SARS1, WFDC10A, HNRNPR, ZNF560, RNF145, KIAA2013, PRR11, SIGLEC8, MRTO4, PRPF38A,
PSMB2, WDR74, EIF3I, RBBP8, ECRG4, KLHL2, IGLV5-45, NCBP3, BAG2, ENO3, SENP3, NOL10, RBM7, DHX34, TSR1, PPIH, CLASP1, PTBP2, COL18A1-AS1, CPSF7, DNAJB4, ST3GAL2, KLHL15, FASTKD1, PADI4,
REG1B, RPF1, PLEKHM2, KLHL14, CCDC77, DDX10, ADAT2, ATF2, FLCN, FUBP1, PUS3, PEF1, TTC9C, AIRIM, SYNGR4, CLEC4F, NFYC, PCNX4, SNRNP40, PACRGL, L1TD1, COX7B2, B3GAT3, NOL9, YRDC,
GNAI3, CBL, DEFB127, DNAJC6, C1QBP, ZAP70, MED28, PAPOLG, PIGK, UBXN1, CTPS1, SLC16A1, BACH1, CCL11, FAM168B, ARHGEF15, EXTL2, UBE4B, ZBED11, EDNRB, NRDC, NUDC, POLR1E, LRRC40, HSF2,
INIP, TAF12, HAUS6, CDC5L, KATNAL1, GTF2B, RNASE2, NRAS, TXNL4B, KDM1A, LINC01465, IL1A, CCDC86, LOC100505912, MRPL2, CCT7, TAC4, LINC02877, GNL2, PRPF38B, BOLL, TMEM131L, LYRM4, LURAP1, SDHB,
WDR43, YARS1, TARS1, NASP, MIB1, ADAMTS6, ATAD3A, TMX2, ST7L, G3BP1, NPC1, PAK1IP1, PRPF4, WARS2, TYW3, MDC1, SOX5, METTL4, LOC100128554, SMG1, NSUN4, TMSB10, USP24, CHIC2, SCGB1D1,
NOC2L, TWIST2, HNRNPH3, EYA3, PTPN22, FLJ37201, CSDE1, SMIM13, ZCCHC17, PPDPFL, MIMS1, SVBP, CRIPT, KIDINS220, FAM53C, COPS3, GANAB, NOX3, BCAS2, STMN1, MRE11, CASC3, GBP1P1, USH2A, SFPQ,
YEATS2, PAFAH1B1, MIER1, WRAP53, MRPL37, TXNDC12, LOC100129617, MAPK8, DDX20, GRP, TRIT1, MACF1, SKA1, HNRNPM, MYH7, FAM76B, SNHG1, ANKRD13C, ELP5, ANKRD33B, CNTROB, CCHCR1, DVL2, CDC20, UBR4,
COX7A2L, NKAPD1, CLK1, ECHDC1, AP4B1, AKIRIN1, SIKE1, RPL11, MTIF2, PPIL4, TXLNA, CREBZF, MFAP3, DCAF16, FAM89A, PRM3, USP33, C1orf162, ARID1A, CHEK1, SMCR5, DENND3, SNRPC, GRWD1, CHST14,
CDHR3, FAM217A, ABCD2, ARHGEF37, WDCP, FANCB, ZBTB44, ZNF2, ZNF674, PRSS21, MAP7D3, ATP1B3, OSTCP1, COL22A1, TUBA4B, RBMXL2, UBE3D, NDC80, SMCHD1, SLC47A1, POLR2D, ASTN1, METTL16, CORO1C, SLC30A4,
PHTF1, NUP93, SMC2, ARL6, TSSK4, EXOSC3, RNF8, ZFR2, AASDHPPT, RPP40, USP31, TBC1D29P, KRT31, CWC22, DRG2, GPBP1L1, PIKFYVE, WRNIP1, TM2D1, ZMYM4, NACA2, DDB1, ZNF460, PSPH, RBM15,
ARL6IP6, TAS2R8, LOC100506548, SLITRK3, PM20D2, RIC8B, CWF19L2, PELP1, WDR12, DUSP11, OTULIN, RUVBL1, KHDC1L, DCHS1, CORO2B, CEP57, TKFC, BBS10, THOC1, IMMT, NEMP1, SKP2, SRBD1, PFN1, TSLIG3B,
NPVF, FCAMR, IGFBP1, BUD13, TMEM258, ENO1, GSTP1, NTSR2, NAB1, HNRNPH1, CDKAL1, MDH1, EVC, SNRNP27, ACOT7, NTS, MITD1, AGPS, GTPBP8, RBM28, SPDL1, ZNF232, BYSL, CEP83, BEND4,
NCAPG, SRM, PAK2, REC114, PPM1G, TRPM3, PNPT1, USP22, KPNA6, IL18R1, RPL5, ATOH7, UBTF, ABCB7, CEP57L1, KCNC4, TUT1, XPO5, SLC26A2, EMC1, NUDCD2, MMGT1, ZNF684, NSD2, TMEM196
